Compound: Kinome_38
Species: Homo sapiens
Database: DSigDB
Evidence: kinase inhibitor profiling, Roche panel

Targets (4):
- CDC7 (cell division cycle 7): Ki 3.16228 nM
- CLK4 (CDC like kinase 4): Ki 5.01187 nM
- GSK3B (glycogen synthase kinase 3 beta): Ki 7.94328 nM
- ROCK2 (Rho associated coiled-coil containing protein kinase 2): Ki 3.98107 nM
